Organism: Pseudomonas aeruginosa PAO1
Source: Gene Ontology annotations
Aspect: molecular function
Evidence codes: IEA electronic annotation

Genes annotated directly (1):
- PA2625 (hypothetical protein): enables, IEA

GO term: thiamine diphosphate phosphatase activity
Catalysis of the reaction: thiamine diphosphate + H2O = thiamine monophosphate + phosphate.
Identifier: GO:0004787
Synonyms: thiamin pyrophosphatase activity; thiamin-pyrophosphatase activity; thiamine pyrophosphatase activity; thiamine-diphosphatase activity; TPPase activity
Parent terms: is a pyrophosphatase activity
